Pathway: methylenetetrahydrofolate reductase deficiency pathway
Species: Homo sapiens
Database: Rat Genome Database Pathway Ontology annotations
Description: A rather common condition resulting from alterations in folate metabolism and due to defects in methylenetetrahydrofolate reductase (MTHFR) gene.
Identifier: PW:0002343
Parent terms: is a homocystinuria pathway; is a muscle spasticity disorder pathway
Evidence codes: EXP inferred from experiment

Genes annotated directly: EXP from SMPDB (19):
AHCY, AMD1, BHMT, CBS, CHDH, CTH, DNMT1, IL4I1, MARS1, MAT2A, MAT2B, MSRB2, MSRB3, MTAP, MTFMT, MTHFR, MTR, SHMT1, SRM
